Organism: Aspergillus nidulans FGSC A4
Source: Gene Ontology annotations
Aspect: biological process
Evidence codes: IBA biological aspect of ancestor; IEA electronic annotation; IGI genetic interaction; IMP mutant phenotype

Genes annotated directly (2):
- pabaA: involved in, IEA
- trpB (tryptophan synthase TRP5): involved in, IBA; IEA | acts upstream of or within, IGI with SGD:S000002994 PMID:10905354; IMP PMID:10905354

Genes annotated directly: involved in, IBA; IEA (4):
- ANIA_05444 (tryptophan synthase)
- trpE (anthranilate synthase TRP2)
- trpC (bifunctional anthranilate synthase/indole-3-glycerol-phosphate synthase)
- ANIA_03634 (anthranilate phosphoribosyltransferase)

GO term: L-tryptophan biosynthetic process
The chemical reactions and pathways resulting in the formation of L-tryptophan, the chiral amino acid 2-amino-3-(1H-indol-3-yl)propanoic acid; L-tryptophan is synthesized from chorismate via anthranilate.
Identifier: GO:0000162
Synonyms: aromatic amino acid family biosynthetic process, anthranilate pathway; L-tryptophan anabolism; L-tryptophan biosynthesis; tryptophan formation
Parent terms: is a aromatic amino acid biosynthetic process; is a indolalkylamine biosynthetic process; is a erythrose 4-phosphate/phosphoenolpyruvate family amino acid biosynthetic process
